GO term: adenosylmethionine decarboxylase activity
Species: Arabidopsis thaliana
Database: Gene Ontology annotations
Description: Catalysis of the reaction: S-adenosyl-L-methionine + H+ = S-adenosylmethioninamine + CO2.
Identifier: GO:0004014
Synonyms: adenosyl methionine decarboxylase activity
Parent terms: is a carboxy-lyase activity
Aspect: molecular function
Evidence codes: IBA biological aspect of ancestor; IDA direct assay; IEA electronic annotation; ISS sequence or structural similarity

Genes annotated directly (5):
- SAMDC (S-adenosylmethionine decarboxylase): enables, IDA PMID:10578049; IEA; IBA
- AT3G17717 (S-adenosylmethionine decarboxylase proenzyme): enables, IEA
- BUD2 (Adenosylmethionine decarboxylase family protein): enables, IDA PMID:16699540; IEA; IBA
- AT3G25570 (Adenosylmethionine decarboxylase family protein): enables, IEA; ISS; IBA
- AT5G15950 (Adenosylmethionine decarboxylase family protein): enables, IEA; ISS; IBA
